# congenital disorder of deglycosylation 1

Organism: Xenopus tropicalis
Source: Alliance of Genome Resources disease annotations
Evidence codes: IEA electronic annotation

A carbohydrate metabolic disorder that is characterized by global developmental delay, hypotonia, abnormal involuntary movements, and alacrima or poor tear production and that has material basis in homozygous or compound heterozygous mutation in the NGLY1 gene on chromosome 3p24.

Associated genes (1):
- ngly1 (N-glycanase 1): implicated via orthology, IEA based on NGLY1 (Hsa), Ngly1 (Rno), PNG1 (Sce), Pngl (Dme)

Identifier: DOID:0060728
Synonyms: CDDG; CDDG1; deficiency of N-glycanase 1; NGLY1-CDDG; NGLY1-deficiency; NGLY1-related condition
Parent terms: is a autosomal recessive disease; is a congenital disorder of deglycosylation
